Organism: Macaca mulatta
Source: Gene Ontology annotations
Aspect: biological process
Evidence codes: IEA electronic annotation

Genes annotated directly (2):
- SLC2A2 (solute carrier family 2 member 2): involved in, IEA
- SLC2A3 (solute carrier family 2 (facilitated glucose transporter), member 3): involved in, IEA

GO term: galactose transmembrane transport
The process in which galactose is transported across a lipid bilayer, from one side of a membrane to the other. D-galactose is widely distributed in combined form in plants, animals and microorganisms as a constituent of oligo- and polysaccharides; it also occurs in galactolipids and as its glucoside in lactose and melibiose.
Identifier: GO:0015757
Parent terms: is a hexose transmembrane transport
